Phenotype: high voltage-gated calcium channel activity
Species: Danio rerio
Database: ZFIN single-gene phenotypes, by affected structure or process
Description: Enables the transmembrane transfer of a calcium ion by a high voltage-gated channel. A high voltage-gated channel is a channel whose open state is dependent on high voltage across the membrane in which it is embedded.
Identifier: GO:0008331
Synonyms: high voltage gated calcium channel activity; high voltage-dependent calcium channel activity
Parent terms: is a voltage-gated calcium channel activity
Aspect: molecular function

Genes whose perturbation gives this phenotype (1):
- cacna1ab (calcium voltage-gated channel subunit alpha1 Ab): (decreased process quality) cacna1ab<tb204a/tb204a> ZDB-PUB-130502-20
